Organism: Mus musculus
Source: MSigDB 2026.2.Mm, GO molecular function

Members (7):
Osbpl10, Osbpl11, Osbpl5, Osbpl6, Osbpl8, Osbpl9, Prelid3b

Gene list: GOMF_PHOSPHATIDYLSERINE_TRANSFER_ACTIVITY
phosphatidylserine transfer activity
Exact source: GO:0140343
